CGREF1 (Homo sapiens): relations recorded in MSigDB transcription factor motif sets

CGREF1 has its expression controlled by GTF3A; MAX; MYC.